Organism: Mus musculus
Source: miEAA, miRPathDB GO Cellular component mature

microRNAs (14):
- mmu-miR-3964
- mmu-miR-1968-5p
- mmu-miR-291a-5p
- mmu-miR-409-3p
- mmu-miR-486b-5p
- mmu-miR-3058-5p
- mmu-miR-291b-5p
- mmu-miR-328-3p
- mmu-miR-486a-5p
- mmu-miR-331-3p
- mmu-miR-33-5p
- mmu-miR-335-5p
- mmu-miR-673-3p
- mmu-miR-3074-1-3p

microRNA set: integral component of organelle membrane
